GO term: formylglycine-generating oxidase activity
Species: Homo sapiens
Database: Gene Ontology annotations
Description: Catalysis of the reaction: A [sulfatase]-L-cysteine + O2 + 2 a thiol = a [sulfatase]-3-oxo-L-alanine + hydrogen sulfide + a disulfide + H2O.
Identifier: GO:0120147
Parent terms: is a oxidoreductase activity, acting on a sulfur group of donors, oxygen as acceptor
Aspect: molecular function
Evidence codes: EXP inferred from experiment; IBA biological aspect of ancestor; IDA direct assay; IEA electronic annotation

Genes annotated directly (1):
- SUMF1 (sulfatase modifying factor 1): enables, EXP PMID:15657036; IDA PMID:21224894; IDA PMID:25931126; IEA; 1 more
